Organism: Bos taurus
Source: Gene Ontology annotations
Aspect: biological process
Evidence codes: IEA electronic annotation

Genes annotated directly (1):
- MAPK13 (mitogen-activated protein kinase 13): involved in, IEA

GO term: cellular response to sorbitol
Any process that results in a change in state or activity of a cell (in terms of movement, secretion, enzyme production, gene expression, etc.) as a result of a sorbitol stimulus.
Identifier: GO:0072709
Synonyms: cellular response to glucitol
Parent terms: is a cellular response to carbohydrate stimulus; is a response to sorbitol
